Organism: Homo sapiens
Source: Enrichr library Rummagene signatures
Set type: gene sets mined from supplementary tables of open-access papers
Resource: https://rummagene.com/

Labelled up (14):
ATP5F1C IL33 ZNF182 MAP4K4 BCL6 RBM15 RAB3B SMAD4 NRK CIRBP MCTP1 COL8A1 RPS24 PHACTR3

Gene list: PMC4636315-pone.0142058.s003.docx-0-UP-REGULATED TRANSCRIPTS 1
Study: PMC4636315
